Organism: Drosophila melanogaster
Source: FlyEnrichr library GO Biological Process GeneRIF Predicted zscore
Set type: genes predicted for the term from their co-expression with genes already linked to it

Genes (19):
asl, BubR1, Cbp80, CoRest, cos, drosha, egg, FLASH, HDAC1, Hmr, nito, pea, pnut, polybromo, Prp40, pzg, Rox8, Sfmbt, snama

Set: chromatin organization (GO:0006325)
